Organism: Homo sapiens
Source: miEAA, miRPathDB KEGG mature

microRNAs (24):
hsa-miR-1260b hsa-miR-410-5p hsa-miR-6828-3p hsa-let-7a-5p hsa-miR-4477a hsa-miR-4274 hsa-miR-186-5p hsa-miR-1243 hsa-miR-1180-3p hsa-miR-100-5p hsa-miR-22-3p hsa-miR-324-3p hsa-miR-744-5p hsa-miR-766-3p hsa-miR-6717-5p hsa-miR-615-3p hsa-miR-331-3p hsa-miR-484 hsa-miR-16-5p hsa-miR-92a-3p hsa-miR-1250-5p hsa-miR-652-3p hsa-miR-323b-5p hsa-miR-494-5p

microRNA set: Ribosome
